H3C4 (Homo sapiens): relations recorded in curated interaction databases (part 2 of 2)

H3C4 interacts with NCBP1 (BioGRID) [PMID 36089195]; NCBP3 (BioGRID) [PMID 34079125, 36089195]; NCOR1 (BioGRID) [PMID 12840002]; NELFB (IntAct/BioGRID) [PMID 29568061, 36089195]; NEPNP (BioGRID) [PMID 26527279]; NFATC2IP (BioGRID) [PMID 36089195]; NFE2L2 (BioGRID) [PMID 31687081]; NFIA (IntAct/BioGRID) [PMID 29568061]; NFIC (IntAct/BioGRID) [PMID 29568061]; NFRKB (BioGRID) [PMID 36089195]; NHP2 (BioGRID) [PMID 36089195]; NIP7 (IntAct/BioGRID) [PMID 29568061]; NIPBL (BioGRID) [PMID 34079125, 36089195]; NKAPD1 (BioGRID) [PMID 36089195]; NKX2-1 (BioGRID) [PMID 36089195]; NMNAT1 (BioGRID) [PMID 36089195]; NOC2L (IntAct) [PMID 16322561]; NOC3L (IntAct/BioGRID) [PMID 29568061]; NOL4 (BioGRID) [PMID 36089195]; NOL6 (IntAct/BioGRID) [PMID 29568061]; NOL7 (BioGRID) [PMID 36089195]; NOP14 (BioGRID) [PMID 36089195]; NOP2 (IntAct/BioGRID) [PMID 29568061, 36089195]; NOP58 (BioGRID) [PMID 36089195]; NPAT (BioGRID) [PMID 36089195].
H3C4 interacts with NPM1 (IntAct/DIP/BioGRID) [PMID 16107701, 18259216, 20080577, 25349213, 26527279, 29568061 and 1 more]; NR1H4 (BioGRID) [PMID 15471871]; NR2C1 (BioGRID) [PMID 36089195]; NR2C2 (BioGRID) [PMID 30463901, 36089195]; NR3C1 (BioGRID) [PMID 27803151]; NSD1 (BioGRID) [PMID 25494638, 26912663, 34079125, 36089195]; NSD2 (IntAct/BioGRID) [PMID 19481544, 25281560, 25494638, 26912663, 34079125, 34271259 and 1 more]; NSD3 (BioGRID) [PMID 25494638, 26912663, 33361816, 34079125, 34271259, 36089195]; NSL1 (BioGRID) [PMID 36089195]; NSMCE1 (BioGRID) [PMID 36089195]; NSRP1 (IntAct/BioGRID) [PMID 26527279, 29568061]; NUDCD2 (IntAct/BioGRID) [PMID 29568061]; NUMA1 (IntAct/BioGRID) [PMID 29568061, 34079125, 36089195]; NUPR1 (BioGRID) [PMID 32780723]; NUSAP1 (IntAct/BioGRID) [PMID 25281560, 29568061, 34079125, 36089195]; NXF1 (BioGRID) [PMID 29395067]; ORC2 (IntAct/BioGRID) [PMID 29568061, 36089195]; ORC4 (BioGRID) [PMID 36089195]; ORC5 (BioGRID) [PMID 36089195]; OTUD4 (BioGRID) [PMID 26527279]; PABPC1 (BioGRID) [PMID 26527279]; PAF1 (BioGRID) [PMID 22451921]; PAK1 (BioGRID) [PMID 12151336]; PALB2 (BioGRID) [PMID 22193777, 32041954]; PARN (BioGRID) [PMID 29395067].
H3C4 interacts with PARP1 (IntAct/DIP/BioGRID) [PMID 20080577, 20504901, 24463511, 28190768, 29568061, 32937373 and 3 more]; PARP10 (BioGRID) [PMID 15674325]; PARP2 (IntAct/BioGRID) [PMID 25281560, 28190768, 28514442, 33961781]; PAX5 (BioGRID) [PMID 31941781]; PAXIP1 (BioGRID) [PMID 17925232]; PBRM1 (IntAct/BioGRID) [PMID 20368734, 25281560, 26527279, 29568061, 34079125, 36089195]; PCGF1 (IntAct/BioGRID) [PMID 25281560, 36089195]; PCGF6 (IntAct/BioGRID) [PMID 29568061, 36089195]; PCM1 (BioGRID) [PMID 26496610]; PCNA (BioGRID) [PMID 26527279, 33029857]; PCNP (BioGRID) [PMID 26527279]; PCYT1A (BioGRID) [PMID 36089195]; PDHA1 (IntAct/BioGRID) [PMID 29128334]; PDS5A (IntAct/BioGRID) [PMID 29568061, 36089195]; PDS5B (IntAct/BioGRID) [PMID 29568061, 36089195]; PELP1 (BioGRID) [PMID 15456770, 20442285, 20448663]; PES1 (IntAct/BioGRID) [PMID 29568061, 36089195]; PEX1 (IntAct) [PMID 32814053]; PFKFB2 (BioGRID) [PMID 26527279]; PFKFB3 (BioGRID) [PMID 26527279]; PHC1 (BioGRID) [PMID 36089195]; PHC3 (BioGRID) [PMID 36089195]; PHF1 (BioGRID) [PMID 21167174, 29846670]; PHF10 (BioGRID) [PMID 26527279]; PHF12 (BioGRID) [PMID 36089195].
H3C4 interacts with PHF14 (BioGRID) [PMID 36089195]; PHF19 (BioGRID) [PMID 23104054]; PHF2 (BioGRID) [PMID 36089195]; PHF20 (IntAct/BioGRID) [PMID 16415788, 22449972, 33097091]; PHF20L1 (IntAct) [PMID 16415788]; PHF3 (IntAct/BioGRID) [PMID 29568061, 36089195]; PHF5A (BioGRID) [PMID 26527279]; PHF8 (IntAct/BioGRID) [PMID 20208542, 20346720, 20421419, 20531378, 20548336, 20622853 and 2 more]; PHIP (IntAct/BioGRID) [PMID 25281560, 31911655, 34079125, 36089195]; PHKG2 (IntAct) [PMID 26496610]; PIAS1 (BioGRID) [PMID 34537242, 36089195]; PIAS2 (BioGRID) [PMID 36089195]; PIAS4 (BioGRID) [PMID 36089195]; PIGK (BioGRID) [PMID 36089195]; PIKFYVE (BioGRID) [PMID 26157143]; PIN4 (BioGRID) [PMID 36089195]; PINX1 (IntAct/BioGRID) [PMID 25281560, 29568061, 36089195]; PITX1 (BioGRID) [PMID 36089195]; PKM (IntAct) [PMID 24606918]; PMF1 (BioGRID) [PMID 36089195]; PMS1 (BioGRID) [PMID 36089195]; POGZ (IntAct/BioGRID) [PMID 29568061, 36089195]; POLA1 (IntAct/BioGRID) [PMID 29568061, 30104407]; POLD2 (IntAct/BioGRID) [PMID 29568061]; POLD3 (IntAct/BioGRID) [PMID 29568061].
H3C4 interacts with POLDIP2 (IntAct/BioGRID) [PMID 29568061]; POLR1E (BioGRID) [PMID 36089195]; POLR1G (IntAct/BioGRID) [PMID 29568061]; POP1 (IntAct/BioGRID) [PMID 29568061]; POU2F1 (BioGRID) [PMID 36089195]; PPIE (IntAct) [PMID 20541251]; PPIL1 (IntAct/BioGRID) [PMID 29568061]; PPIL2 (IntAct/BioGRID) [PMID 29568061]; PPM1B (BioGRID) [PMID 26527279]; PPM1D (BioGRID) [PMID 23828041]; PPM1G (IntAct/BioGRID) [PMID 29568061]; PPP1CA (BioGRID) [PMID 23828041]; PPP1CB (BioGRID) [PMID 23828041]; PQBP1 (IntAct/BioGRID) [PMID 29568061]; PRC1 (IntAct/BioGRID) [PMID 25281560]; PRDM15 (BioGRID) [PMID 36089195]; PRDM16 (BioGRID) [PMID 30462309]; PRDM2 (BioGRID) [PMID 15964548, 36089195]; PRDM6 (BioGRID) [PMID 16537907]; PRELID3A (BioGRID) [PMID 26527279]; PRIM1 (IntAct/BioGRID) [PMID 29568061]; PRKACB (BioGRID) [PMID 34244791]; PRKCA (BioGRID) [PMID 20228790]; PRKCB (IntAct/DIP/BioGRID) [PMID 20228790]; PRKDC (IntAct/DIP/BioGRID) [PMID 20080577, 20504901, 22404984, 24463511, 26527279, 29568061].
H3C4 interacts with PRKN (IntAct) [PMID 32814053]; PRMT1 (BioGRID) [PMID 22451921]; PRMT5 (BioGRID) [PMID 14559996, 15485929, 15670829, 22231400, 26527279, 35046516]; PRMT7 (BioGRID) [PMID 22231400]; PRPF3 (IntAct/BioGRID) [PMID 26527279, 29568061]; PRPF31 (BioGRID) [PMID 26527279, 36089195]; PRPF4 (BioGRID) [PMID 26527279]; PRRC2A (BioGRID) [PMID 26527279]; PSEN1 (IntAct) [PMID 32814053]; PSEN2 (IntAct) [PMID 32814053]; PSIP1 (IntAct/BioGRID) [PMID 9865721, 26912663, 29568061, 34079125]; PSMB3 (IntAct/BioGRID) [PMID 29568061]; PSMD4 (BioGRID) [PMID 26527279]; PTBP2 (BioGRID) [PMID 36089195]; PTCD3 (IntAct/BioGRID) [PMID 29568061]; PTPN6 (BioGRID) [PMID 35938192]; PUM3 (BioGRID) [PMID 36089195]; PUS7 (IntAct/BioGRID) [PMID 29568061]; PWP1 (IntAct/BioGRID) [PMID 29568061]; PWWP2A (BioGRID) [PMID 36089195]; PWWP3B (BioGRID) [PMID 26912663]; PXN (BioGRID) [PMID 34079125]; QSER1 (BioGRID) [PMID 36089195]; RAB11A (BioGRID) [PMID 37232246]; RAB14 (BioGRID) [PMID 36089195].
H3C4 interacts with RAB3B (BioGRID) [PMID 34079125]; RAC1 (BioGRID) [PMID 19961560, 36089195]; RACGAP1 (IntAct/BioGRID) [PMID 29568061, 34079125, 36089195]; RACK1 (BioGRID) [PMID 20410295]; RAD18 (IntAct/BioGRID) [PMID 24981860, 29568061, 36089195]; RAD21 (IntAct/BioGRID) [PMID 26527279, 29568061]; RAD23A (BioGRID) [PMID 36089195]; RAD23B (IntAct/BioGRID) [PMID 25281560, 36089195]; RAD50 (IntAct/BioGRID) [PMID 26527279, 29568061]; RAD51B (IntAct/HPRD) [PMID 14595808]; RAD54B (BioGRID) [PMID 36089195]; RADX (BioGRID) [PMID 36089195]; RAG1 (BioGRID) [PMID 21256161]; RAI1 (BioGRID) [PMID 36089195]; RALBP1 (IntAct/BioGRID) [PMID 31980649]; RALY (BioGRID) [PMID 24981860, 26527279]; RAN (IntAct/BioGRID) [PMID 21179020, 26527279]; RARA (BioGRID) [PMID 16107701, 18259216, 20080577, 25349213, 26527279, 29568061 and 1 more]; RB1 (BioGRID) [PMID 36089195]; RBBP4 (IntAct/DIP/BioGRID) [PMID 11850410, 14718166, 16622419, 16728976, 19410544, 19410545 and 9 more]; RBBP5 (IntAct/BioGRID) [PMID 29568061, 36089195]; RBBP7 (IntAct/DIP/BioGRID) [PMID 16622419, 19410544, 20080577, 25330109, 26527279, 29263092 and 2 more]; RBM10 (BioGRID) [PMID 26527279]; RBM17 (BioGRID) [PMID 26527279]; RBM25 (BioGRID) [PMID 26527279].
H3C4 interacts with RBM28 (IntAct/BioGRID) [PMID 29568061]; RBM34 (IntAct/BioGRID) [PMID 29568061, 34079125, 36089195]; RBMX2 (BioGRID) [PMID 36089195]; RBPJ (BioGRID) [PMID 36089195, 36129980]; RC3H1 (BioGRID) [PMID 30209976]; RCC1 (BioGRID) [PMID 20347844]; RCC2 (IntAct/BioGRID) [PMID 29568061]; RCHY1 (BioGRID) [PMID 34091597]; RCL1 (BioGRID) [PMID 26527279, 36089195]; RCOR1 (IntAct/BioGRID) [PMID 16079794, 17529991]; RECQL (IntAct/BioGRID) [PMID 25281560, 36089195]; RECQL5 (IntAct/BioGRID) [PMID 25281560, 36089195]; REEP5 (BioGRID) [PMID 34079125]; RET (IntAct/BioGRID) [PMID 26496610]; REXO4 (BioGRID) [PMID 34079125, 36089195]; RFC1 (IntAct/BioGRID) [PMID 25281560, 29568061, 34079125, 36089195]; RFC2 (IntAct/BioGRID) [PMID 29568061, 36089195]; RFC3 (IntAct/BioGRID) [PMID 29568061, 36089195]; RFC4 (IntAct/BioGRID) [PMID 29568061, 36089195]; RFC5 (IntAct/BioGRID) [PMID 29568061, 36089195]; RFX5 (IntAct/BioGRID) [PMID 25281560, 29568061, 36089195]; RFXANK (BioGRID) [PMID 36089195]; RFXAP (IntAct/BioGRID) [PMID 29568061]; RIF1 (IntAct/BioGRID) [PMID 29568061, 34079125, 36089195]; RING1 (BioGRID) [PMID 36089195].
H3C4 interacts with RIOK1 (BioGRID) [PMID 21081503]; RIOX2 (BioGRID) [PMID 31165872, 36089195]; RLF (IntAct/BioGRID) [PMID 25281560, 34079125, 36089195]; RNASEH2A (IntAct/BioGRID) [PMID 29568061]; RNASEH2B (IntAct/BioGRID) [PMID 29568061]; RNASEH2C (BioGRID) [PMID 36089195]; RNF11 (IntAct) [PMID 32814053]; RNF138 (BioGRID) [PMID 32451438]; RNF168 (BioGRID) [PMID 36089195]; RNF169 (IntAct/BioGRID) [PMID 25281560, 36089195]; RNF2 (IntAct/BioGRID) [PMID 29568061, 36089195]; RNF220 (BioGRID) [PMID 36089195]; RNF4 (BioGRID) [PMID 29180619]; RPA1 (BioGRID) [PMID 28107649, 34079125, 36089195]; RPA2 (BioGRID) [PMID 28107649, 34079125]; RPL10 (IntAct) [PMID 26496610]; RPL10A (IntAct/BioGRID) [PMID 29568061]; RPL13 (IntAct/BioGRID) [PMID 29568061]; RPL13A (IntAct/BioGRID) [PMID 29568061]; RPL14 (BioGRID) [PMID 26527279]; RPL17 (BioGRID) [PMID 26527279]; RPL19 (IntAct/BioGRID) [PMID 26527279, 29568061]; RPL24 (BioGRID) [PMID 26527279]; RPL26 (BioGRID) [PMID 26527279]; RPL27 (BioGRID) [PMID 26527279].
H3C4 interacts with RPL27A (BioGRID) [PMID 26527279]; RPL29 (IntAct/BioGRID) [PMID 26527279, 29568061]; RPL3 (IntAct/BioGRID) [PMID 29568061]; RPL31 (IntAct/BioGRID) [PMID 26527279, 29568061]; RPL32 (IntAct/BioGRID) [PMID 26527279, 29568061]; RPL35 (BioGRID) [PMID 26527279]; RPL36 (BioGRID) [PMID 26527279]; RPL36A (IntAct/BioGRID) [PMID 29568061]; RPL37A (BioGRID) [PMID 26527279]; RPL39 (IntAct/BioGRID) [PMID 26527279, 29568061]; RPL5 (IntAct/BioGRID) [PMID 29568061]; RPL6 (BioGRID) [PMID 30598506]; RPL7A (BioGRID) [PMID 26527279]; RPL8 (IntAct/BioGRID) [PMID 29568061]; RPN1 (BioGRID) [PMID 34079125]; RPN2 (BioGRID) [PMID 34079125]; RPP30 (IntAct) [PMID 29568061]; RPS10 (BioGRID) [PMID 26527279]; RPS12 (BioGRID) [PMID 26527279]; RPS14 (BioGRID) [PMID 26527279]; RPS17 (BioGRID) [PMID 26527279]; RPS18 (BioGRID) [PMID 26527279]; RPS20 (BioGRID) [PMID 26527279]; RPS21 (BioGRID) [PMID 26527279]; RPS26 (BioGRID) [PMID 26527279].
H3C4 interacts with RPS27A (BioGRID) [PMID 26527279, 33961781]; RPS28 (BioGRID) [PMID 26527279]; RPS6KA3 (IntAct/BioGRID) [PMID 10436156, 31980649]; RPS6KA5 (BioGRID) [PMID 15010469]; RPS7 (BioGRID) [PMID 26527279]; RPS9 (IntAct/BioGRID) [PMID 29568061]; RRBP1 (IntAct/BioGRID) [PMID 29568061]; RREB1 (BioGRID) [PMID 36089195]; RRP12 (IntAct/BioGRID) [PMID 29568061]; RRP15 (BioGRID) [PMID 36089195]; RRP1B (IntAct/BioGRID) [PMID 29568061, 36089195]; RSBN1 (IntAct/BioGRID) [PMID 29568061]; RSBN1L (IntAct/BioGRID) [PMID 29568061]; RSF1 (IntAct/BioGRID) [PMID 25281560, 28855339, 33961781, 34079125, 34786730, 36089195]; RSL1D1 (IntAct/BioGRID) [PMID 29568061]; RTF2 (IntAct/BioGRID) [PMID 29568061]; RUVBL1 (IntAct) [PMID 24463511, 29643506]; RUVBL2 (IntAct) [PMID 24463511, 29643506]; S100A6 (IntAct/BioGRID) [PMID 29568061]; SAMD1 (BioGRID) [PMID 36089195]; SARNP (IntAct/BioGRID) [PMID 29568061, 34079125]; SART1 (BioGRID) [PMID 26527279]; SATB1 (BioGRID) [PMID 36089195]; SBNO1 (BioGRID) [PMID 36089195]; SCAF11 (BioGRID) [PMID 36089195].
H3C4 interacts with SCMH1 (BioGRID) [PMID 36089195]; SCML2 (BioGRID) [PMID 36089195]; SDAD1 (IntAct/BioGRID) [PMID 29568061]; SENP6 (IntAct/BioGRID) [PMID 29568061]; SENP7 (BioGRID) [PMID 36089195]; SERBP1 (BioGRID) [PMID 26527279]; SET (IntAct/BioGRID) [PMID 15100215, 19358706, 29568061]; SETD1A (BioGRID) [PMID 19410543, 23453808, 23870121]; SETD1B (BioGRID) [PMID 17355966, 23870121]; SETD2 (BioGRID) [PMID 16118227, 27528607]; SETD7 (IntAct/BioGRID) [PMID 11779497, 12540855, 15525938, 16415881, 22403242]; SETDB1 (BioGRID/HPRD) [PMID 11252719, 11791185, 21243721, 32451438]; SETX (BioGRID) [PMID 36089195]; SF3A1 (BioGRID) [PMID 26527279]; SF3A2 (BioGRID) [PMID 26527279]; SF3A3 (BioGRID) [PMID 26527279]; SF3B1 (BioGRID) [PMID 26527279, 29764937]; SF3B2 (BioGRID) [PMID 26527279, 29764937]; SF3B3 (BioGRID) [PMID 26527279]; SF3B5 (BioGRID) [PMID 26527279]; SFMBT1 (BioGRID) [PMID 17599839]; SGF29 (IntAct) [PMID 21685874]; SGO1 (BioGRID) [PMID 36089195]; SGO2 (BioGRID) [PMID 36089195]; SH3GLB1 (IntAct) [PMID 32814053].
H3C4 interacts with SHCBP1 (IntAct/BioGRID) [PMID 29568061]; SHLD3 (IntAct) [PMID 29656893]; SHPRH (IntAct/BioGRID) [PMID 25281560, 28400511, 31434570, 34079125, 36089195]; SIN3A (IntAct/BioGRID) [PMID 29568061, 36089195]; SIN3B (BioGRID) [PMID 36089195]; SIRT1 (BioGRID) [PMID 19270680]; SIRT2 (BioGRID) [PMID 19270680, 19801601]; SIRT3 (BioGRID) [PMID 29136592]; SIRT6 (BioGRID) [PMID 34750509]; SIRT7 (BioGRID) [PMID 16618798]; SKIC8 (BioGRID) [PMID 22451921]; SLAIN2 (BioGRID) [PMID 26527279]; SLC16A11 (IntAct) [PMID 28666119]; SLC7A5 (BioGRID) [PMID 26944194]; SLFN11 (BioGRID) [PMID 33536335, 33863777]; SLX9 (BioGRID) [PMID 36089195]; SMARCA1 (IntAct/BioGRID) [PMID 16728976, 29568061, 34079125, 36089195]; SMARCA2 (BioGRID) [PMID 20011120]; SMARCA4 (BioGRID) [PMID 15616580, 20011120, 26527279, 34079125, 36089195]; SMARCA5 (IntAct/BioGRID) [PMID 11691835, 15616580, 23319141, 29568061, 34079125, 36089195]; SMARCAD1 (BioGRID) [PMID 36089195]; SMARCB1 (IntAct/BioGRID) [PMID 31759698, 36089195]; SMARCC1 (BioGRID) [PMID 26527279, 36089195]; SMARCC2 (IntAct/BioGRID) [PMID 26527279, 29568061, 34079125, 36089195]; SMARCD1 (BioGRID) [PMID 26527279].
H3C4 interacts with SMARCE1 (BioGRID) [PMID 26527279, 36089195]; SMC1A (IntAct/BioGRID) [PMID 26527279, 29568061, 36089195]; SMC3 (IntAct/BioGRID) [PMID 26527279, 29568061, 36089195]; SMC6 (IntAct/BioGRID) [PMID 25281560, 36089195]; SMCHD1 (IntAct/BioGRID) [PMID 25281560, 29568061, 34079125, 36089195]; SMU1 (IntAct/BioGRID) [PMID 29568061]; SNAI1 (IntAct/BioGRID) [PMID 20389281]; SNCA (IntAct/BioGRID) [PMID 32814053, 36634849]; SNRNP70 (BioGRID) [PMID 26527279, 29764937]; SNRPA (IntAct/BioGRID) [PMID 29568061]; SNRPA1 (BioGRID) [PMID 26527279]; SNRPC (BioGRID) [PMID 26527279]; SNRPD2 (BioGRID) [PMID 26527279]; SNRPD3 (BioGRID) [PMID 26527279]; SNRPG (IntAct/BioGRID) [PMID 29568061]; SNW1 (IntAct/BioGRID) [PMID 29568061]; SOX9 (BioGRID) [PMID 36089195]; SPAG7 (IntAct/BioGRID) [PMID 29568061]; SPATS2L (IntAct/BioGRID) [PMID 29568061]; SPDL1 (IntAct/BioGRID) [PMID 29568061]; SPEN (BioGRID) [PMID 34079125, 36089195]; SPHK2 (BioGRID) [PMID 19729656]; SPIN1 (BioGRID) [PMID 26527279]; SPINDOC (BioGRID) [PMID 26527279]; SPTAN1 (BioGRID) [PMID 26527279].
H3C4 interacts with SPTBN1 (BioGRID) [PMID 26527279]; SPTY2D1 (BioGRID) [PMID 33961781]; SQSTM1 (BioGRID) [PMID 34079125]; SRBD1 (IntAct/BioGRID) [PMID 25281560, 36089195]; SRCAP (IntAct/BioGRID) [PMID 24463511, 34079125, 36089195]; SRFBP1 (IntAct/BioGRID) [PMID 29568061]; SRP72 (IntAct/BioGRID) [PMID 29568061]; SRPK1 (BioGRID) [PMID 34079125]; SRRM1 (BioGRID) [PMID 36089195]; SRRM2 (BioGRID) [PMID 26527279]; SRSF7 (BioGRID) [PMID 26527279]; SSB (IntAct/BioGRID) [PMID 29568061]; SSBP1 (BioGRID) [PMID 26527279, 36089195]; SSR1 (BioGRID) [PMID 34079125]; SSRP1 (IntAct/BioGRID) [PMID 15616580, 24463511, 26527279, 28514442, 29568061, 33961781 and 1 more]; STAG1 (IntAct/BioGRID) [PMID 29568061, 36089195]; STAG2 (IntAct/BioGRID) [PMID 29568061, 36089195]; STAU1 (IntAct/BioGRID) [PMID 29568061]; STEEP1 (IntAct/BioGRID) [PMID 29568061, 36089195]; STK36 (BioGRID) [PMID 26527279]; STK38 (BioGRID) [PMID 26527279]; STK38L (BioGRID) [PMID 26527279]; SUMO3 (BioGRID) [PMID 36089195]; SUPT16H (IntAct/BioGRID) [PMID 24463511, 26527279, 28514442, 29568061, 33961781, 35320725 and 1 more]; SUPT20H (IntAct/BioGRID) [PMID 29568061].
H3C4 interacts with SUPT5H (BioGRID) [PMID 33961781]; SUPT6H (BioGRID) [PMID 26527279, 33961781]; SURF4 (BioGRID) [PMID 36089195]; SUV39H1 (IntAct/BioGRID/HPRD) [PMID 10949293, 11242053, 16409643, 16449642, 16858404, 33691908 and 1 more]; SUZ12 (IntAct/BioGRID) [PMID 24457600, 24981860, 34079125, 36089195]; SYNE3 (BioGRID) [PMID 34079125]; TADA2B (IntAct/BioGRID) [PMID 29568061]; TAF1 (IntAct/BioGRID) [PMID 14731392, 20393127, 29568061, 34056863, 36089195]; TAF15 (BioGRID) [PMID 8598932]; TAF1A (BioGRID) [PMID 15136563]; TAF1B (BioGRID) [PMID 15136563]; TAF2 (IntAct/BioGRID) [PMID 29568061]; TAF4 (IntAct/BioGRID) [PMID 26527279, 29568061]; TAF5 (IntAct/BioGRID) [PMID 29568061]; TAF6 (IntAct/BioGRID) [PMID 29568061]; TAF6L (IntAct/BioGRID) [PMID 29568061]; TAF9 (IntAct/BioGRID) [PMID 29568061]; TBL1XR1 (BioGRID) [PMID 36089195]; TBP (IntAct/BioGRID) [PMID 29568061]; TCF20 (BioGRID) [PMID 36089195]; TCOF1 (BioGRID) [PMID 26527279]; TDP2 (IntAct/BioGRID) [PMID 29568061]; TEAD1 (BioGRID) [PMID 36089195]; TECR (BioGRID) [PMID 36089195]; TFAP2A (BioGRID) [PMID 36089195].
H3C4 interacts with THAP7 (BioGRID) [PMID 15561719]; THBS1 (IntAct/BioGRID) [PMID 29568061]; THOC3 (BioGRID) [PMID 36089195]; THRAP3 (BioGRID) [PMID 26527279]; THYN1 (BioGRID) [PMID 36089195]; TIMELESS (BioGRID) [PMID 33961781, 36089195]; TLE3 (BioGRID) [PMID 28689657]; TLK1 (IntAct/BioGRID) [PMID 29568061]; TLK2 (BioGRID) [PMID 24981860]; TMA16 (BioGRID) [PMID 36089195]; TMA7 (IntAct/BioGRID) [PMID 29568061]; TMOD3 (BioGRID) [PMID 26527279]; TMPO (IntAct/BioGRID) [PMID 26527279, 29568061, 36089195]; TOMM70 (IntAct) [PMID 36217030]; TONSL (IntAct/BioGRID) [PMID 25281560, 26527279, 28514442, 29568061, 33961781]; TOP1 (IntAct/BioGRID) [PMID 20504901, 29568061, 34079125, 36089195]; TOP2A (BioGRID) [PMID 20504901, 34079125, 36089195]; TOP2B (BioGRID) [PMID 34079125, 36089195]; TOP3B (IntAct/BioGRID) [PMID 24981860]; TOPBP1 (BioGRID) [PMID 36089195]; TP53BP1 (IntAct/BioGRID) [PMID 16415788, 17190600]; TPM1 (IntAct/BioGRID) [PMID 29568061]; TPR (IntAct/BioGRID) [PMID 29568061]; TPX2 (IntAct/BioGRID) [PMID 29568061, 34079125, 36089195]; TRAF4 (BioGRID) [PMID 35895752].
H3C4 interacts with TRIM21 (BioGRID) [PMID 26527279]; TRIM24 (BioGRID) [PMID 21164480, 29021135, 29129908, 32677374, 34079125, 35332266 and 2 more]; TRIM28 (BioGRID) [PMID 20424263, 35969079]; TRIM29 (BioGRID) [PMID 26095369]; TRIM33 (BioGRID) [PMID 22196728, 36098557, 36430693]; TRIM36 (BioGRID) [PMID 34079125]; TRIM67 (BioGRID) [PMID 36215168]; TRIP12 (BioGRID) [PMID 34079125, 36089195]; TRIR (BioGRID) [PMID 36089195]; TRMT6 (BioGRID) [PMID 36089195]; TRMT61A (BioGRID) [PMID 36089195]; TRRAP (IntAct/BioGRID) [PMID 24463511, 29568061, 36089195]; TRUB1 (BioGRID) [PMID 36089195]; TSHZ3 (BioGRID) [PMID 36089195]; TSPYL5 (BioGRID) [PMID 35772497]; TSR1 (IntAct/BioGRID) [PMID 29568061, 36089195]; TSSK6 (BioGRID) [PMID 15870294]; TTR (IntAct) [PMID 32814053]; TUBA1B (BioGRID) [PMID 36089195]; U2SURP (BioGRID) [PMID 26527279]; UBB (IntAct) [PMID 21179020]; UBE2A (BioGRID) [PMID 24981860]; UBE2K (BioGRID) [PMID 32451438]; UBE2M (BioGRID) [PMID 28581483]; UBE2O (BioGRID) [PMID 36089195].
H3C4 interacts with UBN1 (IntAct/BioGRID) [PMID 24981860, 25281560, 29568061]; UBN2 (IntAct/BioGRID) [PMID 24981860, 25281560, 34079125]; UBR4 (IntAct/BioGRID) [PMID 29568061]; UBR7 (IntAct/BioGRID) [PMID 19410544, 25281560, 26527279, 28514442, 29568061, 30923315 and 4 more]; UBTF (BioGRID) [PMID 34079125, 36089195]; UHRF1 (IntAct/BioGRID/HPRD) [PMID 14993289, 17967883, 22064703, 22096602, 25281560, 29506131 and 12 more]; UHRF2 (BioGRID) [PMID 22064703, 28004105, 29506131, 34766381, 36089195]; UIMC1 (IntAct/BioGRID) [PMID 29568061, 36089195]; UNG (IntAct/BioGRID) [PMID 25281560, 36089195]; USP3 (IntAct/BioGRID) [PMID 25281560]; USP38 (BioGRID) [PMID 33240782]; USP39 (IntAct/BioGRID) [PMID 29568061, 36089195]; USP48 (IntAct/BioGRID) [PMID 25281560, 29568061, 33903120, 36089195]; USP7 (BioGRID) [PMID 32884836]; UTP3 (IntAct/BioGRID) [PMID 29568061]; UTP4 (BioGRID) [PMID 36089195]; VEZF1 (BioGRID) [PMID 36089195]; VIRMA (BioGRID) [PMID 29507755]; VPS72 (IntAct) [PMID 24463511]; VRK1 (IntAct/BioGRID) [PMID 25281560, 34079125, 36089195]; WAPL (IntAct/BioGRID) [PMID 29568061, 36089195]; WDR12 (BioGRID) [PMID 36089195]; WDR43 (BioGRID) [PMID 36089195]; WDR5 (IntAct/BioGRID) [PMID 15960974, 16600877, 16829959, 16829960, 16946699, 17041588 and 8 more]; WDR55 (IntAct/BioGRID) [PMID 29568061].
H3C4 interacts with WDR70 (BioGRID) [PMID 36089195]; WDR76 (IntAct/BioGRID) [PMID 25281560, 27248496, 31353912, 36089195]; WDR77 (BioGRID) [PMID 26527279]; WFS1 (IntAct) [PMID 32814053]; WIZ (IntAct/BioGRID) [PMID 29568061, 33961781, 34079125, 36089195]; WWC1 (BioGRID) [PMID 16684779]; XPC (IntAct/BioGRID) [PMID 25281560, 28514442, 33961781, 36089195]; XRCC1 (IntAct/BioGRID) [PMID 29568061, 33961781, 34079125]; XRCC5 (IntAct/DIP/BioGRID) [PMID 20080577, 20504901, 24463511, 26527279, 29568061, 34079125 and 1 more]; XRCC6 (IntAct/DIP/BioGRID) [PMID 20080577, 20504901, 21187428, 24463511, 25281560, 26527279 and 4 more]; YBX3 (BioGRID) [PMID 26527279]; YEATS4 (BioGRID) [PMID 29437725]; YPEL5 (BioGRID) [PMID 26527279]; YTHDC1 (BioGRID) [PMID 34048709]; YWHAB (BioGRID) [PMID 16246723, 25330109]; YWHAE (IntAct/BioGRID) [PMID 16246723, 19766566, 25330109]; YWHAG (BioGRID) [PMID 16246723, 25330109]; YWHAZ (IntAct/BioGRID) [PMID 16246723, 18418070, 19766566, 25330109]; YY1 (IntAct/BioGRID) [PMID 29568061, 36089195]; ZBTB10 (IntAct/BioGRID) [PMID 29568061, 36089195]; ZBTB24 (BioGRID) [PMID 32865561, 36089195]; ZBTB9 (BioGRID) [PMID 36089195]; ZC3H18 (BioGRID) [PMID 36089195]; ZC3H4 (IntAct/BioGRID) [PMID 29568061]; ZCCHC9 (BioGRID) [PMID 36089195].
H3C4 interacts with ZDHHC17 (IntAct/BioGRID) [PMID 24705354]; ZEB2 (BioGRID) [PMID 36089195]; ZFP1 (BioGRID) [PMID 36089195]; ZFP82 (BioGRID) [PMID 36089195]; ZFP91 (IntAct/BioGRID) [PMID 29568061, 36089195]; ZFR (IntAct/BioGRID) [PMID 29568061]; ZHX3 (BioGRID) [PMID 36089195]; ZKSCAN4 (IntAct/BioGRID) [PMID 29568061, 36089195]; ZKSCAN8 (IntAct/BioGRID) [PMID 29568061, 36089195]; ZMAT2 (IntAct/BioGRID) [PMID 25281560, 29568061, 34079125]; ZMYM2 (IntAct/BioGRID) [PMID 29568061, 36089195]; ZMYM3 (BioGRID) [PMID 36089195]; ZMYM4 (IntAct/BioGRID) [PMID 29568061, 36089195]; ZMYND11 (BioGRID) [PMID 26655721, 35705031]; ZMYND8 (BioGRID) [PMID 25593309, 26655721]; ZNF12 (BioGRID) [PMID 36089195]; ZNF131 (BioGRID) [PMID 36089195]; ZNF136 (BioGRID) [PMID 36089195]; ZNF146 (IntAct/BioGRID) [PMID 29568061, 36089195]; ZNF148 (BioGRID) [PMID 36089195]; ZNF174 (BioGRID) [PMID 36089195]; ZNF184 (BioGRID) [PMID 36089195]; ZNF226 (BioGRID) [PMID 36089195]; ZNF24 (BioGRID) [PMID 36089195]; ZNF257 (IntAct/BioGRID) [PMID 25281560].
H3C4 interacts with ZNF280C (BioGRID) [PMID 34079125, 36089195]; ZNF280D (BioGRID) [PMID 34079125, 36089195]; ZNF281 (IntAct/BioGRID) [PMID 29568061, 36089195]; ZNF292 (IntAct/BioGRID) [PMID 29568061, 36089195]; ZNF362 (BioGRID) [PMID 36089195]; ZNF384 (BioGRID) [PMID 36089195]; ZNF462 (BioGRID) [PMID 36089195]; ZNF512 (IntAct/BioGRID) [PMID 25281560, 29568061, 34079125, 36089195]; ZNF512B (IntAct/BioGRID) [PMID 25281560, 29568061, 34079125, 36089195]; ZNF521 (BioGRID) [PMID 31941781]; ZNF638 (IntAct/BioGRID) [PMID 29568061]; ZNF644 (IntAct/BioGRID) [PMID 29568061, 33961781, 34079125, 36089195]; ZNF680 (BioGRID) [PMID 36089195]; ZNF691 (IntAct/BioGRID) [PMID 29568061]; ZNF711 (IntAct/BioGRID) [PMID 25281560]; ZNF780A (IntAct/BioGRID) [PMID 29568061, 36089195]; ZNF8 (BioGRID) [PMID 36089195]; ZNF813 (BioGRID) [PMID 36089195]; ZNF830 (IntAct/BioGRID) [PMID 29568061]; ZNF845 (BioGRID) [PMID 36089195]; ZRANB1 (BioGRID) [PMID 35944360]; ZRANB2 (IntAct/BioGRID) [PMID 29568061]; ZSCAN18 (BioGRID) [PMID 36089195]; ZSCAN21 (IntAct/BioGRID) [PMID 29568061, 36089195]; ZSCAN26 (BioGRID) [PMID 36089195].
H3C4 is affected by double-stranded DNA (IntAct) [PMID 14681455, 21812398, 24311584].
H3C4 is in a complex with ACTB (CORUM) [PMID 17620012]; ASF1A (CORUM) [PMID 14718166, 15664198, 22407294]; ASF1B (CORUM) [PMID 14718166, 15664198]; BANF1 (CORUM) [PMID 17620012]; BANF2 (CORUM) [PMID 17620012]; C1QBP (CORUM) [PMID 17620012]; CDAN1 (CORUM) [PMID 22407294]; CHAF1A (CORUM) [PMID 14718166, 15664198]; CHAF1B (CORUM) [PMID 14718166, 15664198]; CHD4 (CORUM) [PMID 17620012]; CHEK2 (CORUM) [PMID 15664198]; CREBBP (CORUM) [PMID 15607978]; DNTT (CORUM) [PMID 12786946]; DNTTIP2 (CORUM) [PMID 12786946]; DPY30 (CORUM) [PMID 17620012]; EMD (CORUM) [PMID 17620012]; H1-1 (CORUM) [PMID 17620012]; H2AC20 (CORUM) [PMID 12786946]; H2AC4 (IntAct) [PMID 14681455, 21812398]; H2AC8 (IntAct) [PMID 14681455, 21812398]; H2AZ1 (IntAct) [PMID 14681455, 24311584]; H2AZ2 (IntAct) [PMID 14681455, 24311584]; H2BC11 (IntAct) [PMID 14681455, 21812398, 24311584]; H2BC21 (CORUM) [PMID 12786946]; H4C1 (IntAct/CORUM) [PMID 12786946, 14681455, 14718166, 15607978, 21812398, 22407294 and 2 more].
H3C4 is in a complex with H4C11 (IntAct/CORUM) [PMID 12786946, 14681455, 14718166, 15607978, 21812398, 22407294 and 2 more]; H4C12 (IntAct/CORUM) [PMID 12786946, 14681455, 14718166, 15607978, 21812398, 22407294 and 2 more]; H4C13 (IntAct/CORUM) [PMID 12786946, 14681455, 14718166, 15607978, 21812398, 22407294 and 2 more]; H4C14 (IntAct/CORUM) [PMID 12786946, 14681455, 14718166, 15607978, 21812398, 22407294 and 2 more]; H4C15 (IntAct/CORUM) [PMID 12786946, 14681455, 14718166, 15607978, 21812398, 22407294 and 2 more]; H4C16 (IntAct/CORUM) [PMID 12786946, 14681455, 14718166, 15607978, 21812398, 22407294 and 2 more]; H4C2 (IntAct/CORUM) [PMID 12786946, 14681455, 14718166, 15607978, 21812398, 22407294 and 2 more]; H4C3 (IntAct/CORUM) [PMID 12786946, 14681455, 14718166, 15607978, 21812398, 22407294 and 2 more]; H4C4 (IntAct/CORUM) [PMID 12786946, 14681455, 14718166, 15607978, 21812398, 22407294 and 2 more]; H4C5 (IntAct/CORUM) [PMID 12786946, 14681455, 14718166, 15607978, 21812398, 22407294 and 2 more]; H4C6 (IntAct/CORUM) [PMID 12786946, 14681455, 14718166, 15607978, 21812398, 22407294 and 2 more]; H4C8 (IntAct/CORUM) [PMID 12786946, 14681455, 14718166, 15607978, 21812398, 22407294 and 2 more]; H4C9 (IntAct/CORUM) [PMID 12786946, 14681455, 14718166, 15607978, 21812398, 22407294 and 2 more]; HAT1 (CORUM) [PMID 14718166]; HDAC1 (CORUM) [PMID 17620012]; HDAC3 (CORUM) [PMID 17620012]; HES1 (CORUM) [PMID 15607978]; HIRA (CORUM) [PMID 15664198]; HNRNPU (CORUM) [PMID 17620012]; IPO4 (CORUM) [PMID 14718166, 22407294]; KAT2B (CORUM) [PMID 15607978]; LMNA (CORUM) [PMID 17620012]; LMNB1 (CORUM) [PMID 17620012]; LMO7 (CORUM) [PMID 17620012]; MCM2 (CORUM) [PMID 17620012, 26186914].
H3C4 is in a complex with MCM4 (CORUM) [PMID 17620012]; MCM6 (CORUM) [PMID 17620012]; MED4 (CORUM) [PMID 17620012]; NASP (CORUM) [PMID 14718166, 15664198]; NMI (CORUM) [PMID 17620012]; NONO (CORUM) [PMID 15607978]; PARP1 (CORUM) [PMID 15607978]; POLR2A (CORUM) [PMID 15607978]; RB1 (CORUM) [PMID 17620012]; RBBP4 (CORUM) [PMID 14718166]; RBL1 (CORUM) [PMID 17620012]; RBL2 (CORUM) [PMID 17620012]; RCOR1 (CORUM) [PMID 17620012]; SAP130 (CORUM) [PMID 17620012]; SAP18 (CORUM) [PMID 17620012]; SMARCB1 (CORUM) [PMID 17620012]; SMARCC1 (CORUM) [PMID 17620012]; SMARCC2 (CORUM) [PMID 17620012]; SPTAN1 (CORUM) [PMID 17620012]; SRC (CORUM) [PMID 15607978]; SRSF1 (CORUM) [PMID 26186914]; ST13 (CORUM) [PMID 15664198]; TBL1XR1 (CORUM) [PMID 17620012]; TBL1Y (CORUM) [PMID 17620012]; TLE1 (CORUM) [PMID 9334241].
H3C4 is in a complex with TRIM28 (CORUM) [PMID 17620012].